# distal myopathy Tateyama type

Organism: Xenopus laevis
Source: Alliance of Genome Resources disease annotations
Evidence codes: IEA electronic annotation

A distal myopathy that has material basis in heterozygous mutation in the caveolin-3 gene (CAV3) on chromosome 3p25.

Associated genes (3):
- cav3.2.L (caveolin 3, gene 2 L homeolog): implicated via orthology, IEA based on CAV3 (Hsa)
- cav3.2.S (caveolin 3, gene 2 S homeolog): implicated via orthology, IEA based on CAV3 (Hsa)
- cav3.L (caveolin 3, gene 1 L homeolog): implicated via orthology, IEA based on CAV3 (Hsa)

Identifier: DOID:0111191
Synonyms: distal muscular dystrophy Tateyama type; MPDT
Parent terms: is a autosomal dominant disease; is a distal myopathy; is a congenital structural myopathy
